Organism: Saccharomyces cerevisiae S288C
Source: Gene Ontology annotations
Aspect: biological process
Evidence codes: IBA biological aspect of ancestor; IDA direct assay; IEA electronic annotation; IGI genetic interaction; IMP mutant phenotype

Genes annotated directly (18):
- CHD1 (chromatin-remodeling ATPase CHD1): involved in, IGI with ISW1 PMID:17259992; IGI with ISW2 PMID:17259992
- RPB10 (DNA-directed RNA polymerase core subunit RPB10): involved in, IDA PMID:18160037; IEA
- RPA34 (DNA-directed RNA polymerase I subunit RPA34): involved in, IDA PMID:18160037
- RPC19 (DNA-directed RNA polymerase core subunit RPC19): involved in, IDA PMID:18160037
- GRC3 (polynucleotide 5'-hydroxyl-kinase): involved in, IMP PMID:20814424
- RPC40 (DNA-directed RNA polymerase core subunit RPC40): involved in, IDA PMID:18160037; IEA
- ISW1 (chromatin-remodeling ATPase ISW1): involved in, IGI with CHD1 PMID:17259992; IGI with ISW2 PMID:17259992
- RPA49 (DNA-directed RNA polymerase I subunit RPA49): involved in, IDA PMID:18160037
- RPA43 (DNA-directed RNA polymerase I subunit RPA43): involved in, IDA PMID:18160037; IEA
- RPB8 (DNA-directed RNA polymerase core subunit RPB8): involved in, IDA PMID:18160037
- NSI1 (Nsi1p): involved in, IDA PMID:22805593; IMP PMID:22805593
- RPA14 (DNA-directed RNA polymerase I subunit RPA14): involved in, IDA PMID:18160037
- RPA135 (DNA-directed RNA polymerase I core subunit RPA135): involved in, IDA PMID:18160037; IEA
- RPA190 (DNA-directed RNA polymerase I core subunit RPA190): involved in, IDA PMID:18160037; IEA
- RPC10 (DNA-directed RNA polymerase core subunit RPC10): involved in, IDA PMID:18160037
- RPB5 (DNA-directed RNA polymerase core subunit RPB5): involved in, IDA PMID:18160037; IEA
- RPA12 (DNA-directed RNA polymerase I core subunit RPA12): involved in, IMP PMID:15073335; IDA PMID:18160037; IMP PMID:18413718; IBA
- RPO26 (DNA-directed RNA polymerase core subunit RPO26): involved in, IDA PMID:18160037; IEA

Complexes and other annotated entities (1):
- DNA-directed RNA Polymerase I complex: involved in, IDA PMID:18160037

GO term: termination of RNA polymerase I transcription
A transcription termination process that completes the production of a ribosomal RNA transcript. RNAP I termination requires binding of a terminator protein to specific sequences downstream of the transcription unit.
Identifier: GO:0006363
Synonyms: RNA polymerase I transcription termination; transcription termination from Pol I promoter; transcription termination from RNA polymerase I promoter
Parent terms: is a DNA-templated transcription termination; part of transcription by RNA polymerase I
